Organism: Macaca mulatta
Source: Gene Ontology annotations
Aspect: molecular function
Evidence codes: IEA electronic annotation

Genes annotated directly: enables, IEA (17):
TP63, SCNN1B, ENAH, SCNN1G, WBP11, NFE2, TRAF4, NDFIP2, SCNN1A, DAZAP2, RAPGEF2, KIF20B, PRRG4, WBP1, PMEPA1, CDC25C, ENTREP3

GO term: WW domain binding
Binding to a WW domain of a protein, a small module composed of 40 amino acids and plays a role in mediating protein-protein interactions via proline-rich regions.
Identifier: GO:0050699
Parent terms: is a protein domain specific binding
